Compound: Sarcolysin
Species: Homo sapiens
Database: DSigDB
Evidence: ChEMBL activity

Targets (5):
- ALDH1A1 (aldehyde dehydrogenase 1 family member A1): Potency 31622.8 nM
- CBX1 (chromobox 1): Potency 6.7 nM
- EHMT2 (euchromatic histone lysine methyltransferase 2): Potency 10621.3 nM
- KDM4E (lysine demethylase 4E): Potency 19952.6 nM
- MAPT (microtubule associated protein tau): Potency 28183.8 nM
